mitochondrial lysyl-tRNA aminoacylation
Danio rerio, Gene Ontology annotations

The process of coupling lysine to lysyl-tRNA in a mitochondrion, catalyzed by lysyl-tRNA synthetase. In tRNA aminoacylation, the amino acid is first activated by linkage to AMP and then transferred to either the 2'- or the 3'-hydroxyl group of the 3'-adenosine residue of the tRNA.

Identifier: GO:0070154
Parent terms: is a lysyl-tRNA aminoacylation; is a tRNA aminoacylation for mitochondrial protein translation
Aspect: biological process
Evidence codes: IMP mutant phenotype

Genes annotated directly (1):
- gtpbp3 (GTP binding protein 3, mitochondrial): acts upstream of or within, IMP PMID:30916346
